mitochondrion organization (GO:0007005)
Caenorhabditis elegans, WormEnrichr library Coexpression Predicted GO Biological Process 2018

Set type: genes predicted for the term from their co-expression with genes already linked to it

Genes (200):
Y47D3A.21, F45G2.9, dpyd-1, ppgn-1, F55F8.3, mrpl-20, ymel-1, mrpl-24, rha-2, coq-3, F37F2.2, amt-4, Y53G8AR.8, Y54E10A.11, bckd-1A, haf-3, nol-14, coq-8, C47G2.3, coq-2, nud-1, fbf-2, slc-36.2, cra-1, cpr-5,
C45E5.1, nol-6, abtm-1, hmgs-1, trx-4, let-754, coq-5, cox-15, mrps-9, hsp-60, cox-10, mrpl-23, ndub-3, hrg-7, cpr-8, etfa-1, gtf-2H4, scpl-4, nuo-5, eif-3.F, haf-9, iars-2, fars-3, iars-1, pars-1,
tin-13, gmps-1, glp-4, ctsa-4.1, C43E11.9, slc-25A10, abce-1, haf-6, F09E5.3, tin-44, ndab-1, mrps-2, Y22D7AL.10, Y53C12B.1, pgk-1, daf-31, ndus-8, tufm-2, Y45F10D.7, romo-1, tomm-40, hut-1, dnj-21, set-29, cdkr-3,
spl-1, dbt-1, C34C12.8, C32E8.9, mter-4, gfm-1, asb-2, mrps-6, dis-3, lpd-8, ddl-3, C11D2.4, F30F8.9, nduf-9, Y116A8C.30, hmt-1, eelo-2, mrpl-47, sdha-1, lars-2, mrps-16, R74.7, clk-1, tsen-34, tpk-1,
mtrf-1L, mcat-1, natb-1, Y39B6A.34, pcp-4, eif-3.K, F45G2.8, har-1, asg-2, psme-3, gars-1, tsfm-1, pbs-5, fars-1, popl-5, rrp-1, mppb-1, ubh-4, tmem-208, F52C12.2, set-27, phb-2, ech-5, Y48B6A.13, dpm-1,
mev-1, gsto-1, mtrr-1, nsun-1, erfa-3, acl-11, mrps-15, atad-3, K05C4.5, pnpt-1, pas-1, nduf-6, dnj-10, hrg-4, bckd-1B, nuo-4, tufm-1, ndx-4, tomm-20, nuaf-3, prmt-5, mrpl-10, K10C3.5, ciao-1, C11D2.7,
clpp-1, ndab-2, wah-1, mrpl-41, mrpl-2, vars-1, cri-3, act-5, exos-4.1, mrps-18B, kat-1, mrps-12, nsun-5, map-2, pro-1, fars-2, mrpl-16, rpc-25, tin-9.1, dnj-9, sod-2, F46B6.6, mrps-7, gas-1, mtss-1,
sgt-1, spg-7, daf-9, mrpl-39, mppa-1, mrpl-11, dhod-1, ucr-1, mdh-2, sec-61.B, pbs-4, acox-1.2, mrps-21, cox-17, rad-8, timm-17B.1, gcn-1, haf-4, sars-2, mrpl-13, Y71G12B.10, tin-10, fitm-2, phb-1, mrps-18A
